nerve growth factor binding (GO:0048406)
Homo sapiens, miEAA, GO Annotations indirect mature

microRNAs (141):
hsa-miR-103a-3p hsa-miR-107 hsa-miR-1185-5p hsa-miR-1233-5p hsa-miR-125b-5p hsa-miR-1273h-5p hsa-miR-1275 hsa-miR-1285-3p hsa-miR-1321 hsa-miR-133a-3p hsa-miR-140-3p hsa-miR-148a-3p hsa-miR-148b-3p hsa-miR-149-3p hsa-miR-152-3p hsa-miR-15a-5p hsa-miR-15b-5p hsa-miR-16-5p hsa-miR-181a-5p hsa-miR-181b-5p hsa-miR-181c-5p hsa-miR-181d-5p hsa-miR-1909-3p hsa-miR-195-5p hsa-miR-1972
hsa-miR-218-5p hsa-miR-219b-3p hsa-miR-222-3p hsa-miR-2392 hsa-miR-24-3p hsa-miR-296-5p hsa-miR-302c-3p hsa-miR-302f hsa-miR-30b-3p hsa-miR-3153 hsa-miR-3179 hsa-miR-3187-3p hsa-miR-3187-5p hsa-miR-3190-5p hsa-miR-3202 hsa-miR-328-5p hsa-miR-331-3p hsa-miR-335-5p hsa-miR-34a-5p hsa-miR-3605-5p hsa-miR-363-5p hsa-miR-3652 hsa-miR-3689a-3p hsa-miR-3689b-3p hsa-miR-3689c
hsa-miR-376a-3p hsa-miR-3978 hsa-miR-424-5p hsa-miR-4253 hsa-miR-4270 hsa-miR-4286 hsa-miR-4292 hsa-miR-4430 hsa-miR-4435 hsa-miR-4441 hsa-miR-4505 hsa-miR-4525 hsa-miR-4529-5p hsa-miR-454-3p hsa-miR-4640-5p hsa-miR-4651 hsa-miR-4665-5p hsa-miR-4697-3p hsa-miR-4701-5p hsa-miR-4723-5p hsa-miR-4726-5p hsa-miR-4728-5p hsa-miR-4738-5p hsa-miR-4739 hsa-miR-4747-5p
hsa-miR-4756-5p hsa-miR-4779 hsa-miR-484 hsa-miR-497-5p hsa-miR-5010-5p hsa-miR-5189-5p hsa-miR-5196-5p hsa-miR-520f-3p hsa-miR-548s hsa-miR-5698 hsa-miR-5787 hsa-miR-588 hsa-miR-6076 hsa-miR-608 hsa-miR-6089 hsa-miR-612 hsa-miR-6132 hsa-miR-615-3p hsa-miR-625-5p hsa-miR-647 hsa-miR-6507-3p hsa-miR-6508-3p hsa-miR-6511b-5p hsa-miR-6516-5p hsa-miR-6721-5p
hsa-miR-6722-3p hsa-miR-6731-5p hsa-miR-6732-5p hsa-miR-6733-5p hsa-miR-6739-5p hsa-miR-6745 hsa-miR-6752-5p hsa-miR-6754-5p hsa-miR-6756-5p hsa-miR-6758-5p hsa-miR-6766-5p hsa-miR-6778-5p hsa-miR-6779-5p hsa-miR-6780a-5p hsa-miR-6782-3p hsa-miR-6783-5p hsa-miR-6785-5p hsa-miR-6791-5p hsa-miR-6797-3p hsa-miR-6799-5p hsa-miR-6805-5p hsa-miR-6811-5p hsa-miR-6825-5p hsa-miR-6836-5p hsa-miR-6838-5p
hsa-miR-6842-3p hsa-miR-6842-5p hsa-miR-6856-5p hsa-miR-6860 hsa-miR-6862-5p hsa-miR-6870-5p hsa-miR-6883-5p hsa-miR-6885-5p hsa-miR-6894-5p hsa-miR-7106-5p hsa-miR-7110-5p hsa-miR-7111-5p hsa-miR-7113-5p hsa-miR-8085 hsa-miR-939-3p hsa-miR-9500
